Organism: Saccharomyces cerevisiae S288C
Source: Gene Ontology annotations
Aspect: molecular function
Evidence codes: EXP inferred from experiment; IDA direct assay; IEA electronic annotation; ISS sequence or structural similarity

Genes annotated directly (3):
- MAS2 (mitochondrial-processing protease subunit alpha): contributes to, IDA PMID:2229072; IDA PMID:8327505
- MAS1: contributes to, IDA PMID:2229072; IDA PMID:8327505 | enables, EXP PMID:2007593; EXP PMID:9299349; EXP PMID:9654444; IEA; 1 more
- SEC11: enables, EXP PMID:10206957; IEA

GO term: signal peptidase activity
An endopeptidase that cleaves a hydrophobic, N-terminal signal or leader sequences from mitochondrial, secreted and periplasmic proteins.
Identifier: GO:0009003
Parent terms: is a endopeptidase activity
